Disease: familial adenomatous polyposis
Species: Xenopus laevis
Database: Alliance of Genome Resources disease annotations
Description: An intestinal disease that is characterized by predisposition to colon cancer.
Identifier: DOID:0050424
Synonyms: adenomatous colonic polyposis; adenomatous intestinal polyposis; adenomatous polyposis coli; Adenomatous Polyposis Colus; Adenomatous Polyposis of the Colon; APC
Parent terms: is a autosomal genetic disease; is a Cronkhite-Canada syndrome; is a Adenomatous Polyps; is a Hereditary Neoplastic Syndromes; is a Colorectal Neoplasms
Child terms with annotated genes: familial adenomatous polyposis 1 (2); familial adenomatous polyposis 2 (1); familial adenomatous polyposis 3 (1); familial adenomatous polyposis 4 (1); hereditary desmoid disease (2); hereditary mixed polyposis syndrome (2)
Evidence codes: IEA electronic annotation

Associated genes (9):
- rnf43.L (ring finger protein 43 L homeolog): implicated via orthology, IEA based on RNF43 (Hsa)
- axin2l.L (axin 2 like L homeolog): marker via orthology, IEA based on AXIN2 (Hsa)
- axin2l.S (axin 2 like S homeolog): marker via orthology, IEA based on AXIN2 (Hsa)
- ihh.S (indian hedgehog S homeolog): marker via orthology, IEA based on IHH (Hsa)
- ihh.L (indian hedgehog L homeolog): marker via orthology, IEA based on IHH (Hsa)
- plcg1.L (phospholipase C gamma 1 L homeolog): marker via orthology, IEA based on PLCG1 (Hsa)
- mutyh.L (mutY DNA glycosylase L homeolog): implicated via orthology, IEA based on MUTYH (Hsa)
- rnf43.S (ring finger protein 43 S homeolog): implicated via orthology, IEA based on RNF43 (Hsa)
- plcg1.S (phospholipase C gamma 1 S homeolog): marker via orthology, IEA based on PLCG1 (Hsa)

Further genes annotated to more specific terms (6):
- bmpr1a.L (bone morphogenetic protein receptor type 1A L homeolog)
- msh3.L (mutS homolog 3 L homeolog)
- apc.S (adenomatous polyposis coli S homeolog)
- apc.L (adenomatous polyposis coli L homeolog)
- nthl1.L (nth-like DNA glycosylase 1 L homeolog)
- bmpr1a.S (bone morphogenetic protein receptor type 1A S homeolog)
